# unc-39 (Homeobox protein unc-39)

Organism: Caenorhabditis elegans
Source: TFLink, small- and large-scale evidence

Targets (43):
- larp-1 (La-related protein 1)
- dad-1 (Dolichyl-diphosphooligosaccharide--protein glycosyltransferase subunit dad-1)
- rps-28 (Small ribosomal subunit protein eS28)
- unc-39 (Homeobox protein unc-39)
- atx-2 (Ataxin-2 homolog;Sm domain-containing protein)
- cogc-3 (Conserved oligomeric Golgi complex subunit 3;Conserved oligomeric Golgi complex subunit 3 C-terminal domain-containing protein)
- rpl-35 (Large ribosomal subunit protein uL29)
- sre-23 (Serpentine Receptor, class E (Epsilon))
- rpl-12 (Large ribosomal subunit protein uL11)
- wip-1 (WH2 domain-containing protein)
- ftt-2 (14-3-3 domain-containing protein;14-3-3-like protein 2)
- maa-1 (ACB domain-containing protein)
- algn-13 (UDP-N-acetylglucosamine transferase subunit ALG13)
- his-48 (putative histone H2B 4)
- rnf-121 (E3 ubiquitin ligase rnf-121)
- ears-2 (Nondiscriminating glutamyl-tRNA synthetase EARS2, mitochondrial)
- sec-15 (Exocyst complex component 6)
- spe-48 (UBA domain-containing protein)
- mrps-28 (Mitochondrial Ribosomal Protein, Small)
- rpl-15 (Large ribosomal subunit protein eL15)
- rpl-7A (Large ribosomal subunit protein eL8)
- rpl-3 (Large ribosomal subunit protein uL3)
- nspc-17 (Nematode Specific Peptide family, group C)
- swsn-3 (HMG box domain-containing protein)
- set-21 (SET domain-containing protein)
- skih-2 (Helicase SKI2W)
- tasp-1 (TASPase homolog)
- mlcd-1 (Malonyl-CoA decarboxylase, mitochondrial)
- his-3 (Histone H2A)
- lin-54 (CRC domain-containing protein;Protein lin-54)
- dnj-29 (J domain-containing protein)
- mdl-1 (Mad-like protein 1)
- his-2 (Histone H3)
- cdc-48.1 (Transitional endoplasmic reticulum ATPase homolog 1)
- tre-1 (Trehalase)
- his-1 (Histone H4)
- mog-4 (putative pre-mRNA-splicing factor ATP-dependent RNA helicase mog-4)
- idhg-1 (Isocitrate dehydrogenase)
- rsr-1 (PWI domain-containing protein)
- fld-1 (TLC domain-containing protein fld-1)
- plrg-1 (Pleiotropic regulator 1)
- sri-5 (Serpentine Receptor, class H;Serpentine Receptor, class T)
- tub-2 (Tubby C-terminal domain-containing protein)
